microRNA set: GO0043218 compact myelin
Species: Rattus norvegicus
Database: miEAA, miRWalk GO mature

microRNAs (2):
rno-miR-29a-3p, rno-miR-9a-5p
